# PMC4816531-pntd.0004570.s003.xls-LCD Vs C DOWN-Unnamed 1

Organism: Homo sapiens
Source: Enrichr library Rummagene signatures
Set type: gene sets mined from supplementary tables of open-access papers
Resource: https://rummagene.com/

Labelled down (26):
CCDC50, CD68, CLDN22, CYSLTR1, CYTH3, EXPH5, FKBP5, FPR2, FPR3, GAB1, GPNMB, GSN, LGALS9, LGALS9B, LGALS9C, MOSPD2, NREP, OCRL, RALGPS2, RGS2, SCIMP, SDCBP, STX3, SWAP70, TSPYL5,
WWC2

Study: PMC4816531
